Transcription factor: ZNF350 (zinc finger protein 350)
Species: Homo sapiens
Database: ChEA3 tissue library, skin
Content: genes co-expressed with the factor in samples of this tissue

Co-expressed genes (300):
RP11-162G10.1, CH17-223I5.7, CTD-2353N24.1, SPANXD, RP5-966M1.5, CTF2P, PKNOX1, PTTG1P1, RP13-33H18.1, METTL15P1, KRT8P23, DOCK5, RP11-365D23.4, CAMK2D, RP11-444J21.2, RP11-956A19.1, RP3-522D1.2, NBPF20, RPL31P15, PTCHD4, MTND4P11, GDPD4, GPR62, HSD17B2, ANKRD26P4,
VPS29, PHACTR2, FRMPD3, METTL15, NPM1P28, NDUFB1P2, TDGP1, ARHGDIG, AC008173.1, PRKD1, SENP5, CTD-2501B8.1, PRAMEF17, NOTO, SEC22B, ADRA1A, SLC12A3, SH3RF1, GAPDHP72, MTCO1P14, IYD, PDILT, SDCCAG8, AC127070.1, WFDC8,
ZNF396, ACOXL, RAP2B, SAP18P1, FAM221B, ADAMTS6, PRXL2C, LIMCH1, CYP3A43, RP11-557B9.1, CTTN, COA8, PCDHGA10, RP13-210D15.4, TSGA10, TOR1AIP2, MDS2, KB-1517D11.2, CDC42BPA, ANKRD36P1, ANKRD40, MLLT10P1, SPDYA, MT1B, SH3BGRL3,
RP11-229P13.2, POLN, OPRM1, PTMAP8, SLC30A2, TPTE2P4, SCFD1, RP11-157L3.11, CHP1, SEC14L4, RP11-270M14.1, KCNG4, MISO1, AL353898.1, BICC1, SAR1A, UTP25, SRPX2, RPL21P127, STRN3, LYL1, CIMIP5, MTCO1P25, ANKRD62, COX5BP2,
RP11-583F2.1, TBC1D27P, CALU, RP11-483G21.3, WASHC3, DHRS3, CNP, RBBP5, LRRC25, RPS11P5, VSIG1, RP11-309L24.6, SRARP, PRSS40A, NYAP2, BBIP1, PIGP, SIGLEC8, SH2D4A, CAPZA1, RP11-153I24.5, RSPH10B2, RPL17P40, FBXO44, AC016582.2,
MRPL22, RBBP4P2, PIP5K1P2, AC012454.4, SLC28A2, STMND1, OLFM5P, KLRC1, AC110926.4, KCTD19, SLAMF6, TRIM5, AQP6, RP11-190C22.1, GOLGA6L22, UBQLNL, RPL29P7, PADI4, ATP1A4, MGARP, MIER1, TBX5, AC019109.1, FMC1, MTIF3,
CYP8B1, LILRA2, LSM12, FANCD2OS, IFT22, PRTFDC1, MARCKS, TMEM213, NOS2P3, RPS6P20, CDC26, DYDC1, CAGE1, PSMA3, SPCS2P4, RP11-65E22.2, MYL12A, RP11-480I12.9, RHBG, TXLNA, KARS1P2, ACTG1P9, RP11-490D19.8, EYA3, TMEM35B,
NME6, CRYZL1, GRM6, SNUPN, CCDC28B, SRPRB, RP11-756A22.7, CTC-308K20.4, GTPBP8, NUDT19, TMPRSS11BNL, AC016712.1, PRND, CFL1P1, DEMA1, LCN15, RUNX1T1, JAGN1, DYRK4, BCL2L15, C17orf75, RP11-331H13.1, HERC4, ACTR10, EEF1GP1,
OSTC, MAGEB10, AL354828.1, RP11-111F16.2, TPTE2P2, ACSL6, POFUT3, YIPF5, KNG1, ZNF799, OR52H1, RP11-390M11.1, DEPDC4, RPS6P25, CDK7, PPA2, TMSB4XP4, RP11-427P5.3, EEF1A1P8, RAB3B, RP11-553P9.1, KCTD16, FAM114A1, RP11-665C16.9, NPHS1,
AL365202.1, ZNF835, GUSBP2, FTLP3, AXL, RP11-147I3.1, ELOCP33, EIF1AY, VSX1, RP11-497K15.1, PSMG2, CIRSR, GRIK2, CNBD2, SYNJ2BP, SEC31A, PCDHGA8, WDR35, ZNF780A, VENTXP4, GP2, HAMP, CABP4, RP11-490K7.1, ILKAP,
DEFB109A, CALHM5, IAH1, PDZD11, LSM1, ZNF490, CFAP97D1, AC005176.2, RP11-347C12.3, AC007394.3, FRMPD1, OTUD6A, SLC36A3, RP11-353H3.1, RP11-346I3.2, RP11-288E14.2, TCF23, CTC-543D15.1, HMGN1P18, RP11-809N15.3, RP11-169K16.8, MRLN, ERGIC2, TBXA2R, ANXA2P3,
UACA, MARCKSL1P2, AC006011.4, MTCO1P53, F2RL3, MBOAT4, RP11-176H8.1, HMGN1P3, ANKS1B, IFITM2, SKP1, LRRC36, IFT80, OSER1, FLT3LG, PBOV1, MRPL50P2, SUMO2P19, RPL21P111, FOXF1, ENO1P3, RPS26P43, MED7, WASHC2EP, CYP17A1
